Organism: Bos taurus
Source: Gene Ontology annotations
Aspect: cellular component
Evidence codes: IBA biological aspect of ancestor; IEA electronic annotation; ISS sequence or structural similarity

Genes annotated directly (5):
- SMC3 (structural maintenance of chromosomes 3): part of, ISS
- RAD21: part of, IBA
- SMC1A (structural maintenance of chromosomes 1A): part of, ISS; IBA
- REC8: part of, IBA; IEA
- SMC1B (structural maintenance of chromosomes 1B): part of, IEA

GO term: meiotic cohesin complex
A cohesin complex that mediates sister chromatid cohesion during meiosis; has a subunit composition distinct from that of the mitotic cohesin complex.
Identifier: GO:0030893
Parent terms: is a cohesin complex
